Transcription factor: RFX8 (regulatory factor X8)
Species: Homo sapiens
Database: ChEA3 tissue library, innate immunity
Content: genes co-expressed with the factor in samples of this tissue

Co-expressed genes (300):
XAGE1B, CAP1, PINLYP, XAGE1A, NFYC, TMTC1, ZMPSTE24, DYNLT5, AGT, UCN2, ROBO4, NKX2-4, SQLE, DCAF12L1, SP9, CSPG4P13, ADAMTS8, C3orf80, CTD-2620I22.2, ZFP69B, PRR32, SPNS2, CYP19A1, NOMO1, PTGS1,
NBPF4, SMAP2, TDO2, MAGEB2, MYEOV, MTSS1, SLC39A14, NTSR1, PCDHGA11, MAP3K7CL, TWIST1, FOXE1, RP11-726G23.10, RLF, OTX1, SPATA31F3, INAVA, MMP14, PRR16, TRPM8, SLC22A31, BARX1, PKDCC, HMGA1P1, VAV3,
ITGA5, PPFIBP1, ZNF280A, APOC2, ADCY8, ERMAP, SATB2, ADAMTS15, HMGA1, FAM91A3P, P3H1, RTL3, NKX6-1, RGS13, FOXL2, DMRT3, KLHL38, AC255361.1, FOXJ3, ULBP2, HSPB7, SYNJ2, PEX5L, MEIOB, SPATA31F2P,
RP11-550F7.1, SHOX2, SPA17, SLC20A1, SHANK1, PPP1R2P4, BMP8B, DMRT2, TRIT1, NT5E, YBX1, KNOP1P1, BHLHE22, AR, PPT1, CITED4, CCL21, LANCL3, PABPC4, CSPG4, GGTLC4P, RP5-1052I5.2, SZT2, GLUD2, TBX18,
NOS2, WDR26, COL9A2, ABCC6, MID1IP1, ISM1, NT5C1A, TTC29, PPCS, EXO5, CTPS1, ZNF697, CARS1P2, ZNF684, ZFP69, SLC4A7, MLNR, MFSD2A, DUSP6, FBXO28, VASP, RP11-403I13.9, GPC3, CDC42SE1, NOMO2,
FAM216B, DUSP9, TMPRSS11F, ALX4, CD109, CPNE2, WIPF3, YBX1P1, XRCC1, NBPF22P, RP11-685B14.3, RP11-347H15.1, IGFBP3, KCNQ4, PCDHB6, RAB13, SPRY2, PPARD, C5AR2, ENTR1P2, VSIG2, RAB11FIP5, ALKAL1, MSL3B, PPIE,
SLC45A3, DUSP7, ZSWIM4, RP11-3J10.7, ACKR3, RP11-353N4.5, GABRR2, MTND2P28, WT1, B4GALT3, RP11-889L3.4, STEAP1, LIMS1, LRRC3B, GIPC3, CES2, TMEM158, NOMO3, SPATA9, PCDH20, PRAME, MMP8, RP11-201K10.3, SLAMF8, KDM4A,
SLC20A2, ADARB1, RARG, PCDHB8, TUT7, RASGRF1, FAM86B3P, SDC2, CMYA5, CNIH4, PHLDA1, PACSIN2, RPS3AP24, RP11-153M7.1, RGS16, HECA, MTND4P12, RPS6KA2, TPST1, SACK1H, DENND3, PCSK6, ADPRHL1, NRG1, ARF1,
RP11-488L18.4, SUN2, ERMP1, AMY1C, DOCK10, CIMAP1C, DPEP1, RP3-342P20.2, IRGQ, SRF, HSPB3, B4GALNT3, SLC17A7, FOXD1, ABHD17AP5, TSPYL5, THAP12P3, KIF17, ALCAM, OAF, NBPF6, CHSY1, DUSP14, PAQR5, HDAC9,
MICOS10P3, UBE2Q1, MCFD2, STK10, SRPX2, RPS6KA1, NRGN, ERLIN2, TLN1, MYO1E, CDK6, ARHGAP30, ZNF117, MFSD2B, OXCT2, STATH, HYDIN2, ADAM17, HDGF, XK, ATF6B, RADX, ARHGEF2, SASH1, HMGN2P6,
VPS37C, ANPEP, SSR2, RHBDF1, RAI14, KRT12, PFKFB4, ADAMTS2, TNS3, PDE1B, MICAL2, PTPN12, EI24, TBX15, RP11-488L18.6, FBXO32, SNRPGP2, KCNN2, NOL6, APOC4-APOC2, CLCNKA, CLIC6, WWC2, NDST1, TBL2,
KIFC3, S100A16, PYCR2, LASP1, TMT1B, FXYD6P2, SLC39A1, SLITRK4, HSPE1P3, EDEM3, C6orf120, TMEM215, BX842568.2, LTAP1, BCL6, CCND1, LTBP2, AP3D1, ARAP3, PTGES3L-AARSD1, MSN, SCMH1, RP11-244F12.1, CCDC144NL, DLX4
